Organism: Homo sapiens
Source: Harmonizome dataset GO Biological Process Annotations
Set type: biological process
Association: gene-biological process associations from curated gene annotations
Measurement: association by literature curation

Genes (9):
SEC24B, SOD1, CLRN1, MYO7A, SCRIB, ATP2B2, STRC, CLIC5, LHFPL5

Gene list: auditory receptor cell stereocilium organization
A process that is carried out at the cellular level which results in the assembly, arrangement of constituent parts, or disassembly of a stereocilium. A stereocilium is an actin-based protrusion from the apical surface of auditory hair cells. (Gene Ontology, GO_0060088)
Link: http://amigo.geneontology.org/amigo/term/GO:0060088
